# ASCL4 (achaete-scute family bHLH transcription factor 4)

Organism: Homo sapiens
Source: ChEA3 tissue library, brain
Content: genes co-expressed with the factor in samples of this tissue

Co-expressed genes (300):
CTB-147N14.7 OR2S2 RP11-738O11.13 RP11-163O19.11 RP11-809N8.6 KLHL14 RP11-56P9.10 FDX1P2 RP11-15B24.5 RP11-707M1.7 CCDC110 RP11-56P9.6 DYNLT3P2 RP11-485M7.1 CTB-60B18.23 CLVS1 EDDM3A RHOXF1P3 KRTAP19-1 TYW5 AF038458.4 WNT6 COL17A1 TCTA SIGLECL1
CLDN6 MFSD6L PCNPP1 DPYS SEMA3D RPS20P15 TAS2R46 BCAM RP11-274B21.12 TIGIT KRT8P43 GDF6 TPSP2 SLC2A3 CDH1 CIP2A SS18 ADAMTSL4 PPP1R11P1 RBM17P2 FBXL21P RHOXF1P2 ANO9 METAP1 NETO2
TSPAN16 YRDCP2 ITGB6 TRIP13 RP11-459D22.1 ZNF813 RBM17P3 CASR CHD7 ZNF567 C11orf52 VIT EGR1 SP6 PPIAP2 FAF2 MTF2 GRHL2 BAZ2A CGB7 TP63 TMEM121B NBPF9 FREM2 DSP
TINAGL1 SARS2 KB-1269D1.8 RPS15AP9 VGLL1 CDH3 NUP160 MTAPP1 SPINT1 ISYNA1 LYPD6B LGALS16 FBXO34 PRSS8 MCM3 SUPT20H PCNX3 EPCAM ZBTB8OSP1 LIPM POC1B-GALNT4 TBX3 RHOXF1P1 RPS15AP6 GABRP
SLC25A6P1 SLC7A5P1 KANK4 AMOT DEFB122 KRT18 RP1-149A16.16 HUNK KRT8 AJUBA SPACDR CXCL14 FXYD2 SPINT2 HJURP TBL1X WDR70 AC083899.3 ZNF663P KRT18P45 DNAI1 ZC3H12C CDX2 RP11-264F23.1 VTCN1
RBBP8NL ANXA3 MDK HAND1 BAMBI PIGA NTF4 AP1M2 HPGD SLC27A6 RP13-685P2.7 RAB25 RP5-882O7.1 CLDN7 ADRA2A RNF19B YRDCP1 ENO1P2 STK26 LOC401913 SERPIND1 SLC16A5 MAB21L4 ZNF251 RP5-1155K23.4
PHIP PATZ1 DSG2 ST14 CAB39L CFAP46 GORAB OR7E99P ESRP1 OXSM CDC25C IGF2 MTND4P20 RP11-1223D19.6 OMG PKP2 RPL7P3 RPL7P15 SPDYE4 PRDM2 SACK1B AC090018.1 KCNRG ADAMTS18 DHX9
DPY19L1P2 RP11-697E2.10 ZKSCAN3 RP6-43L17.2 ERVV-2 IGKV6D-41 SETP5 XRCC1 GAS2L1P1 MAGEA7P MTCYBP14 MAP2K4P1 OR10A3 ZNF681 JAGN1 OTUD1 KAT6B AC097499.2 RP11-366M4.6 RP11-762N20.1 DSC2 RP11-758I14.3 KRT8P6 NOL9 TRAV8-1
RP11-168P6.2 RP11-265D20.1 ST6GALNAC2 RP11-44N17.2 HSPG2 RP4-799G3.1 EIF2AK1 PKP3 OR7E108P LYZL1 OR7E103P CTD-2509G16.3 RP11-361A23.2 MKKS AC073387.2 OR5H5P GATA3 CDC50B PERM1 LY6L AC006499.7 OR2AF1P AC240274.1 RP4-581O6.1 HAPLN1
RP11-63N3.2 DCAKD ZNF670 BAGE5 SVIL SLC16A14P1 DBET BRAP CHST14 ZNF861P LEAP2 KDF1 CTSV RPS23P10 SLC25A1P4 CTB-60B18.22 RP11-317O24.3 NHEJ1 IGSF9 RP11-38O23.7 OR7L1P FAM25C RP11-90P16.1 PSG6 RP11-393M18.5
SPDYE6 BRWD1P2 KRTAP2-4 DNAJC19P2 ATP8A2P3 TMEM82 OR2AO1P AC005008.3 RP4-630C24.1 MTND6P18 ISCUP1 MTCO2P6 RP11-101P17.14 RP11-723C11.2 SNRPFP4 OR5H7P RP11-360O19.1 SSX2 OR2A41P AC092566.1 RNASE12 OR10AG1 CST6 RPL31P13 SCP2D1
RP11-453D16.1 AC009969.1 RP11-47G4.1 RP11-111E14.2 TRAV7 SNRPGP16 RP11-472E5.3 OR1M1 SMUG1P1 MRPS36P5 RP11-1072C15.7 AC074033.1 RP4-663N10.3 KRTAP4-7 NPAP1P7 CTB-186H2.2 HMGN1 RP11-20E23.1 OR4F5 OR7E145P RP11-647P12.2 OR4L1 RP11-552J9.13 RP11-775E10.1 CTD-2533K21.2
